Compound: ALK INHIBITOR TAE684
Species: Homo sapiens
Database: DGIdb

Targets (5):
- ROS1 (ROS proto-oncogene 1, receptor tyrosine kinase): CIViC
- EML4 (EMAP like 4): JAX-CKB
- MDM2 (MDM2 proto-oncogene): JAX-CKB
- ALK (ALK receptor tyrosine kinase): CIViC, JAX-CKB
- TP53 (tumor protein p53): JAX-CKB
